Gene list: REPOTRECTINIB
Species: Homo sapiens
Database: Harmonizome dataset DGIdb Drug Targets 2026
Link: https://dgidb.org/results?searchType=drug&searchTerms=REPOTRECTINIB
Set type: drug
Association: protein-drug associations by data aggregation and curation
Measurement: association by data aggregation

Genes (9):
SDC4 CD74 ROS1 EML4 NTRK3 ALK NTRK1 NTRK2 JAK2
